Set: Oculootofacial dysplasia
Species: Homo sapiens
Database: Enrichr library Rare Diseases GeneRIF Gene Lists
Set type: genes associated with a disease
Resource: https://www.ncbi.nlm.nih.gov/gene/about-generif

Genes (113):
- NAMPT (nicotinamide phosphoribosyltransferase)
- CD44 (CD44 molecule (IN blood group))
- NOS2 (nitric oxide synthase 2)
- ACP5 (acid phosphatase 5, tartrate resistant)
- RUNX2 (RUNX family transcription factor 2)
- FGD1 (FYVE, RhoGEF and PH domain containing 1)
- IFT122 (intraflagellar transport 122)
- MIR21 (microRNA 21)
- XYLT1 (xylosyltransferase 1)
- ERGIC1 (endoplasmic reticulum-golgi intermediate compartment 1)
- NOTCH1 (notch receptor 1)
- GDF5 (growth differentiation factor 5)
- COL1A1 (collagen type I alpha 1 chain)
- DSC2 (desmocollin 2)
- SIX2 (SIX homeobox 2)
- GJA1 (gap junction protein alpha 1)
- FLNA (filamin A)
- ACAN (aggrecan)
- H2AX (H2A.X variant histone)
- CDH1 (cadherin 1)
- EVC (EvC ciliary complex subunit 1)
- PTEN (phosphatase and tensin homolog)
- NFKB1 (nuclear factor kappa B subunit 1)
- TNFAIP3 (TNF alpha induced protein 3)
- YAP1 (Yes1 associated transcriptional regulator)
- FAM20C (FAM20C golgi associated secretory pathway kinase)
- RNF43 (ring finger protein 43)
- EFNB1 (ephrin B1)
- MLH1 (mutL homolog 1)
- TRPV4 (transient receptor potential cation channel subfamily V member 4)
- STK11 (serine/threonine kinase 11)
- PHACTR1 (phosphatase and actin regulator 1)
- CDKN2A (cyclin dependent kinase inhibitor 2A)
- EDA (ectodysplasin A)
- WDR35 (WD repeat domain 35)
- LMNA (lamin A/C)
- SF3B1 (splicing factor 3b subunit 1)
- NEK8 (NIMA related kinase 8)
- MAP3K7 (mitogen-activated protein kinase kinase kinase 7)
- PLN (phospholamban)
- KRT17 (keratin 17)
- TP53 (tumor protein p53)
- INPPL1 (inositol polyphosphate phosphatase like 1)
- ANKH (ANKH inorganic pyrophosphate transport regulator)
- IFT52 (intraflagellar transport 52)
- LRRK1 (leucine rich repeat kinase 1)
- PKP2 (plakophilin 2)
- GATA3 (GATA binding protein 3)
- CDH2 (cadherin 2)
- JUP (junction plakoglobin)
- HNF1B (HNF1 homeobox B)
- WNT10A (Wnt family member 10A)
- PDE4D (phosphodiesterase 4D)
- FBN1 (fibrillin 1)
- RUNX1 (RUNX family transcription factor 1)
- VDR (vitamin D receptor)
- BGN (biglycan)
- TP63 (tumor protein p63)
- TMEM43 (transmembrane protein 43)
- COL2A1 (collagen type II alpha 1 chain)
- CEP55 (centrosomal protein 55)
- CCN6 (cellular communication network factor 6)
- MTOR (mechanistic target of rapamycin kinase)
- TBX5 (T-box transcription factor 5)
- TNF (tumor necrosis factor)
- HOXC13 (homeobox C13)
- ESR2 (estrogen receptor 2)
- ALPL (alkaline phosphatase, biomineralization associated)
- CD274 (CD274 molecule)
- CTNNB1 (catenin beta 1)
- FOXF1 (forkhead box F1)
- KDR (kinase insert domain receptor)
- ERBB2 (erb-b2 receptor tyrosine kinase 2)
- HIF1A (hypoxia inducible factor 1 subunit alpha)
- SMARCAL1 (SNF2 related chromatin remodeling annealing helicase 1)
- NPR2 (natriuretic peptide receptor 2)
- GNAS (GNAS complex locus)
- TGFB1 (transforming growth factor beta 1)
- CHST3 (carbohydrate sulfotransferase 3)
- SIRT1 (sirtuin 1)
- IFT140 (intraflagellar transport 140)
- KCNH2 (potassium voltage-gated channel subfamily H member 2)
- SHOX (SHOX homeobox)
- SOX9 (SRY-box transcription factor 9)
- CFAP410 (cilia and flagella associated protein 410)
- AMACR (alpha-methylacyl-CoA racemase)
- AIFM1 (apoptosis inducing factor mitochondria associated 1)
- IKBKG (inhibitor of nuclear factor kappa B kinase regulatory subunit gamma)
- EXTL3 (exostosin like glycosyltransferase 3)
- FOXP1 (forkhead box P1)
- CDX2 (caudal type homeobox 2)
- FZD6 (frizzled class receptor 6)
- POP1 (POP1 ribonuclease P/MRP subunit)
- ITGB4 (integrin subunit beta 4)
- DCLK1 (doublecortin like kinase 1)
- FGFR2 (fibroblast growth factor receptor 2)
- SOX2 (SRY-box transcription factor 2)
- BRAF (B-Raf proto-oncogene, serine/threonine kinase)
- TSC1 (TSC complex subunit 1)
- MKI67 (marker of proliferation Ki-67)
- GPBAR1 (G protein-coupled bile acid receptor 1)
- KRAS (KRas proto-oncogene, GTPase)
- CTNND1 (catenin delta 1)
- MIR34A (microRNA 34a)
- VEGFA (vascular endothelial growth factor A)
- EPCAM (epithelial cell adhesion molecule)
- FGD5 (FYVE, RhoGEF and PH domain containing 5)
- CILK1 (ciliogenesis associated kinase 1)
- TLR5 (toll like receptor 5)
- LAMA1 (laminin subunit alpha 1)
- MCM2 (minichromosome maintenance complex component 2)
- DSG2 (desmoglein 2)
- FGFR3 (fibroblast growth factor receptor 3)
